SCAMP4
Homo sapiens, miEAA, miRTarBase mature

microRNAs (132):
- hsa-miR-1199-3p
- hsa-miR-1226-3p
- hsa-miR-1228-5p
- hsa-miR-124-3p
- hsa-miR-1273h-5p
- hsa-miR-1286
- hsa-miR-1288-5p
- hsa-miR-1343-3p
- hsa-miR-1343-5p
- hsa-miR-149-3p
- hsa-miR-155-3p
- hsa-miR-15a-5p
- hsa-miR-15b-5p
- hsa-miR-16-5p
- hsa-miR-1827
- hsa-miR-1908-5p
- hsa-miR-1910-3p
- hsa-miR-193b-3p
- hsa-miR-195-5p
- hsa-miR-214-3p
- hsa-miR-2277-3p
- hsa-miR-2467-3p
- hsa-miR-30b-3p
- hsa-miR-3120-3p
- hsa-miR-3131
- hsa-miR-3135b
- hsa-miR-3141
- hsa-miR-3150a-3p
- hsa-miR-3175
- hsa-miR-3179
- hsa-miR-3190-5p
- hsa-miR-3192-5p
- hsa-miR-342-5p
- hsa-miR-3612
- hsa-miR-3619-5p
- hsa-miR-3652
- hsa-miR-3689a-3p
- hsa-miR-3689b-3p
- hsa-miR-3689c
- hsa-miR-3689d
- hsa-miR-3714
- hsa-miR-377-5p
- hsa-miR-382-5p
- hsa-miR-383-5p
- hsa-miR-3910
- hsa-miR-3926
- hsa-miR-424-5p
- hsa-miR-4257
- hsa-miR-4430
- hsa-miR-4524a-5p
- hsa-miR-4524b-5p
- hsa-miR-4537
- hsa-miR-455-3p
- hsa-miR-4651
- hsa-miR-4664-5p
- hsa-miR-4706
- hsa-miR-4722-5p
- hsa-miR-4728-5p
- hsa-miR-4749-5p
- hsa-miR-4772-5p
- hsa-miR-4793-5p
- hsa-miR-491-5p
- hsa-miR-497-5p
- hsa-miR-503-5p
- hsa-miR-505-5p
- hsa-miR-506-3p
- hsa-miR-541-3p
- hsa-miR-548c-3p
- hsa-miR-548s
- hsa-miR-5582-5p
- hsa-miR-602
- hsa-miR-608
- hsa-miR-6086
- hsa-miR-611
- hsa-miR-6134
- hsa-miR-6165
- hsa-miR-637
- hsa-miR-646
- hsa-miR-6499-3p
- hsa-miR-650
- hsa-miR-6511a-5p
- hsa-miR-6516-5p
- hsa-miR-654-5p
- hsa-miR-661
- hsa-miR-663a
- hsa-miR-6737-5p
- hsa-miR-6742-3p
- hsa-miR-6747-5p
- hsa-miR-6751-5p
- hsa-miR-6752-5p
- hsa-miR-6753-5p
- hsa-miR-6756-5p
- hsa-miR-6763-5p
- hsa-miR-6766-5p
- hsa-miR-6769a-5p
- hsa-miR-6769b-5p
- hsa-miR-6779-5p
- hsa-miR-6780a-5p
- hsa-miR-6782-5p
- hsa-miR-6783-3p
- hsa-miR-6785-5p
- hsa-miR-6787-5p
- hsa-miR-6798-5p
- hsa-miR-6799-5p
- hsa-miR-6801-5p
- hsa-miR-6803-5p
- hsa-miR-6812-5p
- hsa-miR-6819-5p
- hsa-miR-6825-5p
- hsa-miR-6835-5p
- hsa-miR-6838-5p
- hsa-miR-6842-5p
- hsa-miR-6846-3p
- hsa-miR-6849-3p
- hsa-miR-6851-5p
- hsa-miR-6852-5p
- hsa-miR-6864-5p
- hsa-miR-6883-5p
- hsa-miR-6887-3p
- hsa-miR-7106-5p
- hsa-miR-7110-5p
- hsa-miR-7154-3p
- hsa-miR-7155-5p
- hsa-miR-7515
- hsa-miR-761
- hsa-miR-765
- hsa-miR-873-5p
- hsa-miR-885-3p
- hsa-miR-887-3p
- hsa-miR-92a-2-5p
- hsa-miR-939-3p
- hsa-miR-939-5p
